# GDP phosphatase activity

Organism: Nakaseomyces glabratus CBS 138
Source: Gene Ontology annotations
Aspect: molecular function
Evidence codes: IEA electronic annotation

Catalysis of the reaction: GDP + H2O = GMP + phosphate.

Genes annotated directly (1):
- CAGL0H09746g: enables, IEA

Identifier: GO:0004382
Synonyms: guanosine diphosphatase activity; guanosine-diphosphatase activity
Parent terms: is a nucleoside diphosphate phosphatase activity
